microRNA set: negative regulation of apoptotic process
Species: Mus musculus
Database: miEAA, miRPathDB GO Biological process mature

microRNAs (3):
- mmu-miR-125b-2-3p
- mmu-miR-135a-5p
- mmu-miR-135b-5p
